Organism: Homo sapiens
Source: MSigDB 2026.2.Hs, GO biological process

Members (5):
DISC1, MEST, ADAT3, ADAT2, ZMIZ1

Set: GOBP_RADIAL_GLIA_GUIDED_PYRAMIDAL_NEURON_MIGRATION
radial glia-guided pyramidal neuron migration
Exact source: GO:0140650
